Disease: euthyroid sick syndrome
Species: Caenorhabditis elegans
Database: Alliance of Genome Resources disease annotations
Description: Conditions of abnormal THYROID HORMONES release in patients with apparently normal THYROID GLAND during severe systemic illness, physical TRAUMA, and psychiatric disturbances. It can be caused by the loss of endogenous hypothalamic input or by exogenous drug effects. The most common abnormality results in low T3 THYROID HORMONE with progressive decrease in THYROXINE; (T4) and TSH. Elevated T4 with normal T3 may be seen in diseases in which THYROXINE-BINDING GLOBULIN synthesis and release are increased.
Identifier: DOID:2856
Synonyms: euthyroid sick syndromes; High T4 Syndrome; High T4 Syndromes; Low T3 and Low T4 Syndrome; Low T3 High T4 Syndrome; Low T3 Low T4 Syndrome
Parent terms: is a syndrome; is a thyroid gland disease
Evidence codes: IEA electronic annotation

Associated genes (1):
- sca-1 (Calcium-transporting ATPase): marker via orthology, IEA based on Atp2a2 (Rno)
